Gene set: mRNA_POU5F1_16518401
Species: Homo sapiens
Database: Harmonizome dataset ESCAPE Omics Signatures of Genes and Proteins for Stem Cells
Study: PMID:16518401
Set type: PubMedID
Association: gene-PubMedID associations by PubMedID of publication reporting gene signature
Measurement: association by data aggregation

Positive association (590):
A2M, AARD, AARSD1, AASS, ABCB1, ABCC4, ABHD14A, ACCSL, ACP6, ACSS1, ACTN3, ACTR3B, ADAM23, ADGRL1, ADK, AIRE, AK1, AK7, AKAP19, AKR1B1, ALDH18A1, ALDH2, ALDH6A1, ALOX5AP, AMHR2,
AMN, ANGPTL4, ANKRD10, ANKRD24, ANKRD37, ANO9, AOAH, APLP1, APOBEC1, APOBEC3B, APOE, ARL4A, ARL4D, ARMCX1, ARMCX2, ARMCX4, ARRDC3, ASRGL1, ASXL1, ATF7IP, ATF7IP2, ATP1A3, BBS2, BCKDHA, BCKDHB,
BDH2, BMERB1, BNC2, BZW2, C16orf54, CA13, CALCA, CAMK1D, CAMKV, CAPN3, CAPSL, CATSPERZ, CBFA2T2, CBX1, CCDC85B, CCNB1IP1, CCND1, CCNO, CCNT2, CDCA7, CDCA7L, CDK2AP1, CDYL2, CELF4, CEMIP2,
CENPP, CENPV, CEP55, CHAC1, CHCHD10, CHCHD7, CHD9, CHEK1, CHEK2, CHN1, CHTF18, CLCN2, CLMB, CNPY1, CNTNAP2, COBL, COCH, COMMD1, COPRS, CPE, CPSF4L, CRABP1, CRADD, CRIPTO, CRMP1,
CSAD, CSRP2, CTBP2, CTH, CTNNAL1, CUBN, CYP11B1, DAB1, DAB2, DCTPP1, DDX27, DENND11, DEPTOR, DHFR, DHODH, DHTKD1, DHX16, DIPK2A, DKC1, DMD, DMTN, DNAJC19, DNAJC21, DNAJC6, DNMT3A,
DNMT3L, DPP4, DPPA3, DPPA4, DPPA5, DPY30, DPYS, DRC9, DUSP6, DUT, EGR1, EIF1AY, EIF1B, ELAVL2, ELL2, ELOVL2, ELOVL4, ELOVL6, ELP3, ENAH, ENOPH1, ENOX1, ENPP3, EPDR1, EPHA2,
EPHA4, EPHX2, EPRS1, EPS8, ERAS, ESRRB, ETAA1, ETV1, ETV4, ETV5, EVC, EXOSC5, FAM111A, FAM169A, FANCL, FBLIM1, FBXO15, FBXO5, FEZ1, FGF17, FGF19, FGF4, FHOD3, FKBP11, FKBP4,
FOXD3, FOXH1, FOXP1, FRRS1, FTHL17, FUT9, FXYD1, FZD5, G2E3, GADD45A, GAP43, GAS6, GASK1B, GBX2, GCAT, GDF3, GGCT, GID4, GINS1, GJD3, GLI2, GLOD5, GLUL, GNG3, GNPNAT1,
GNPTAB, GPA33, GPD2, GPRASP2, GPT2, GSTA4, GSTT2, GTSF1, GTSF1L, H2AZ1, HAUS4, HCK, HDDC2, HELB, HELLS, HHEX, HIGD1C, HIRIP3, HLTF, HMCES, HMGA1, HOOK1, HORMAD1, HSD17B11, HSD17B14,
HSF2BP, HUNK, HUS1, ICAM1, IDE, IDI1, IER2, IFITM1, IFITM2, IFITM3, IGDCC4, IL17RD, ILF2, INA, INHBB, INPP5D, IRAK3, ISYNA1, ITGAE, JAG1, JAM2, KAT2B, KAT6B, KBTBD11, KDM3A,
KDM4C, KLB, KLF10, KLF15, KLF2, KLF4, KLF5, KLF9, KLHL7, KLHL8, L1TD1, LAMA1, LAPTM4B, LAPTM5, LDLRAD3, LEFTY1, LEFTY2, LGR4, LIFR, LIG1, LIN28A, LIN52, LIPH, LPAR4, LRIF1,
LRIG3, LRP11, LRRC2, LRRC34, LTBP4, LY6E, LY6G6E, MACROD2, MANBA, MAP7D2, MBTD1, MCF2, MCL1, MCM3, MCM6, MEG3, MEG8, METTL5, MGST1, MICAL1, MID1IP1, MIX23, MKRN1, MMP11, MMP2,
MMRN2, MORC1, MREG, MRPL34, MRPL42, MRPS24, MSANTD3, MSH3, MSH6, MSRB3, MTF2, MTHFD2, MTSS1, MXI1, MYB, MYCL, MYCN, MYL11, MYO10, MYRF, N4BP3, NACC1, NAMPT, NANOG, NASP,
NCOA7, NDRG2, NEFH, NEUROD1, NID2, NIPSNAP1, NME4, NNT, NODAL, NOLC1, NOP10, NPHS1, NPL, NR0B1, NR1D2, NR5A2, NT5DC2, NTN1, NUDT19, NUFIP2, NUPR1, OOEP, OPA3, OSGEP, OTX2,
OXCT1, PABPC4, PANK1, PARP1, PATL2, PAX6, PCK2, PCLAF, PCOLCE, PCOLCE2, PCYT1B, PDCL2, PDE7A, PDGFC, PDK1, PDZD4, PECAM1, PECR, PFKP, PGA5, PGAP1, PGAP6, PHC1, PHF11, PHF6,
PIF1, PIPOX, PIR, PITPNC1, PLA1A, PLA2G10, PLA2G1B, PLCB4, PLEKHA4, PNMA2, PNMA5, PNP, POLA1, POLD2, POLR3K, PORCN, POU3F1, POU4F2, POU5F1, POU6F1, PPIG, PPP1R1A, PRDM1, PRDM5, PRELID2,
PREX1, PRMT5, PRMT8, PRPS1, PRPS2, PRUNE2, PSAT1, PSMA8, PSMG1, PSPH, PTGES3L, PTGIS, PTPN13, PTPRG, PTPRK, PURA, PYCARD, PYCR1, PYCR2, QDPR, QSER1, RAB27A, RAB34, RAD51C, RANGRF,
RARG, RASGRP2, RBMXL2, RBPMS2, RCC2, RCOR2, RDM1, REC114, REXO2, RFX2, RIGI, RIMKLB, RNASEH2A, RNF125, RNF138, RNMT, ROBO1, RPAP1, RPL30, RPL39L, RPP25, RPS6KA5, SACS, SAP30, SARNP,
SEMA4A, SEPTIN1, SEPTIN3, SERBP1, SET, SFRP2, SGPP1, SHMT1, SHMT2, SINHCAF, SKIL, SLC11A1, SLC16A3, SLC19A1, SLC25A33, SLC25A36, SLC35F2, SLC39A14, SLC47A1, SLC6A15, SLC7A3, SLC7A7, SLCO4C1, SMARCA1, SMS,
SMTNL1, SNHG3, SNTB2, SNURF, SOCS2, SOCS3, SOD1, SOX17, SOX2, SPINK1, SPRED1, SPRY2, SPRY4, SPTA1, SRGN, SSBP4, STAT4, STC2, STK26, STMN1, STMN2, STYXL2, SULF1, SUPT16H, SYCE2,
SYT9, TAF1D, TCEA3, TCF15, TCF7L2, TCL1A, TDH, TDRD12, TEK, TENM4, TERF1, TET1, TET2, TEX14, TFDP2, TFEC, THBS3, THOP1, THYN1, TIPARP, TLE1, TLE4, TM7SF3, TMEM256, TMEM40,
TMEM45A, TMT1A, TNFSF12-TNFSF13, TNFSF13, TOMM7, TP53, TRH, TRIM2, TRIM63, TRIML1, TRPS1, TSPAN7, TTC32, TTC39B, TTN, TTPA, TUBA4A, TWF2, TXLNG, TYRO3, UBE2T, UBR7, UCK2, UNG, UPP1,
UQCC6, USP11, USP28, UTF1, UTP14A, VEGFB, VEGFC, WASF1, XKR5, XRCC5, ZBTB8A, ZC3H7B, ZCCHC10, ZCCHC3, ZFP42, ZFP57, ZFP62, ZIC3, ZIC5, ZNF14, ZNF219, ZNF250, ZNF253, ZNF266, ZNF292,
ZNF296, ZNF322, ZNF35, ZNF365, ZNF423, ZNF428, ZNF442, ZNF502, ZNF616, ZNF729, ZNF799, ZNRD2, ZP3, ZRANB1, ZSCAN10

Negative association (727):
ITGA6, ANKRD44, ZNF519, NINJ1, CEBPB, RAB20, LMAN2L, DYSF, GPC1, BMP1, ELOC, ADCY7, CIZ1, KALRN, KIF26A, TUG1, ANXA1, TAGLN2, NDN, HIVEP1, ESX1, TGFB1I1, MYH10, CAPN2, COL5A2,
RNU7-1, GSK3B, LXN, AIRN, SLC35B3, PFKFB1, ANXA5, LAMP2, SPINT1, ATN1, SDC4, CLCN5, SHB, PRKCH, BAG2, RNPEP, MICU2, TDRKH, CBX4, FARP1, DPF3, PHF13, TPM2, CUL7, BIK,
SETD7, GJB5, TNNT3, SELENON, RREB1, HSDL1, PHLDB1, TMEM129, HEBP2, CITED2, MARVELD3, GKAP1, MEAK7, CAPN1, LHFPL2, JUN, ADAM8, PLAC1, NTF4, GAK, CKB, ARPC1B, RHOU, EPS8L2, TGFBR3,
DAG1, PRR13, PXN, CTSB, RAB12, SH3GLB1, PLAUR, TCIRG1, BCLAF3, CD68, IRX2, NSMF, POGK, DYNLL2, LRP10, DENND2B, CSNK1G1, UBE2J1, GATA3, MGAT4B, ACTA1, GNB2, TAX1BP3, DAP, SRXN1,
TNNC1, GABARAPL1, RHOG, RFLNB, TACC1, RPS27A, SLC40A1, CDK2AP2, BAHD1, EFNB1, CYBA, BCOR, TES, MYO18A, CSF1, KDF1, PDZRN3, DNAJB2, CASP6, SCAND1, EPPK1, FOXJ2, DSG2, PLK2, APP,
RMDN1, UGDH, CDKN1C, CLIC4, BASP1, SOS2, NCOA6, BMP2K, MROH1, HK1, SCD, PRMT2IP, CTNNA1, CXorf65, LPP, MTA3, MKLN1, LASP1, ZXDB, EPS15, TPM3, ATG16L2, ABCA3, NOCT, ANXA7,
LMBRD1, ZSWIM8, IST1, AUTS2, GSTK1, HMGA2, PYGL, UNC5B, EIF4G3, CALM3, VAV3, KIAA0232, KCTD15, SETD1B, HIPK2, TDRP, FUCA2, HIPK3, SLC30A2, FOSL2, BEX3, ERBIN, MBNL2, MOSPD1, LDOC1,
PARD3, CIDEA, STARD10, CHKB, SLC12A7, PRAG1, USP27X, RC3H2, EXOC3L4, VGLL3, GOLGA1, MEX3B, FLVCR2, LSP1, SNX14, VRK2, MB21D2, MTMR4, FAM90A1, USP3, EHD2, SNX1, ID2, CXCL16, BTG2,
GRAMD1C, PARD6B, CSTB, ITPRIP, RB1CC1, ENPP5, MYADM, PRSS8, VNN1, TMEM9B, STON1, ACOT2, CLDN3, GJB2, TBX20, GPR146, RBP1, PACSIN2, DKKL1, TPM4, RNF11, MSN, PHLDA1, LIMK2, SH3BP4,
MIDEAS, SLTM, TESK1, MAP4K4, S100A6, CDC42BPB, GPRC5A, FABP3, CLCN4, SCARB1, FAM76A, FGFR2, SEPTIN8, ARHGEF5, S100A11, PLET1, ZXDA, ZFP90, TAPBP, CHST1, SUOX, CTTN, BIN1, RASD1, RAI1,
TIRAP, DKK1, SERPINE2, ASCL2, AMOTL2, ZCCHC14, COG6, MYLIP, PCGF5, ARHGEF16, IRS2, FAM216A, LZTS2, JAK2, FSTL3, DAPK3, CTNND1, ACTA2, MYL9, MAFK, BCAR1, MLXIP, PTBP3, CNPPD1, USP47,
B4GALT3, WDR1, SUCO, MSX2, SNAI1, VGLL1, PRKCD, RELA, PMM2, RNF217, OSBPL3, GBP1, C11orf52, RAB15, HMOX1, TSC22D1, COL4A2, LAD1, LSR, RNF128, ARID3A, BAIAP2L1, CRYAB, CDKN1A, GRAMD1A,
SLC25A31, SIN3B, PTPN11, FHL2, KCNB1, ARHGAP21, ATP11A, CRYBG3, DAAM1, MMD, CD164, PLXNA2, MAPKAPK2, PTPN14, ETS2, ATP6V0A2, SYNJ1, PRKAR1B, VGF, PURB, EFHD2, HEBP1, GNG12, SLC30A4, LPL,
GRAMD4, HSPA1B, P2RX4, MICALL1, FEM1B, OPTN, WFDC2, MYD88, SLC4A2, FZD6, KCTD10, CHST11, MEF2A, ADGRF5, MYC, SLCO2A1, COL4A1, LITAF, SLC35F5, FLNA, DUSP22, MAST2, NHSL3, PHLDB2, TAGLN,
SLK, CSF2RA, JAK1, APOBR, TNRC6A, TRIOBP, CALD1, TEAD4, LONRF3, COBLL1, CEBPA, CLN6, REPS1, RPL13, USP25, SLC15A2, SEPTIN9, RBM47, CARD10, SIPA1L2, PRMT2, ETHE1, ITGAV, IL10RB, TUBB6,
RAPGEF2, PODXL, ZC3H7A, HIVEP3, DSPP, PTGR3, TMEM37, ETFDH, PDLIM2, CLDN6, MOB3A, VCL, MTNR1B, CRIM1, HACD1, PRG2, GADD45B, TDRD7, LGALS3, ZNF513, PACS1, PBXIP1, GM2A, PRTG, TLN1,
IRF2BP2, TGM2, UBE2H, CYP1B1, BMP8B, PHYHD1, PRAMEF12, C8orf58, HIP1, CASD1, MARVELD2, PDE10A, NID1, CREB3L4, GUCD1, IRX4, IGF2-AS, FADS2, SOWAHC, LATS2, SIDT2, MAGED2, DUSP14, FBXO21, PLEKHG2,
ERBB3, PLPP2, CDC42EP2, BBX, ZFAND3, PARVA, CRLF2, GJB3, CD99, PPP1R13B, RHOC, SBSN, LCOR, PROCR, SGCE, ERRFI1, FBXL19, NUDT4, CDA, LHFPL1, PHLDA3, AMOT, TEX12, RDH10, EML2,
RIN3, UHMK1, MED12L, MRTFA, SLC38A4, TRIO, H1-2, ETV3, DSC2, HECTD1, CPEB4, ALAD, DUSP3, PDGFA, SNX7, PRICKLE1, MAP3K4, DUSP9, LYN, TTC12, BCL2L1, CDC42SE1, LPGAT1, CHPT1, TMBIM1,
ACVR1, ATRNL1, ITGB5, AKT1, MYO1C, FRS2, GALE, LGALS9, RNF103, PSEN1, FEZ2, STRN, DIP2A, MVP, SCUBE3, RAP2C, TJP1, SMPD1, SEPTIN4, DGCR8, MAN2A1, PIGC, MPP1, ZWINT, SQSTM1,
PRSS23, PIGM, TUFT1, DMKN, ARHGAP10, ANKRD50, LGALS1, CD151, PCYOX1, GSN, SHOC2, UGP2, VPS53, PKP2, STX4, CCN1, FNDC3B, FAM43A, GSKIP, RBBP6, CLIC1, ARFGEF1, YAF2, SERPINH1, HPSE,
TMPRSS2, CERS2, ST3GAL5, DYNLT3, DTX2, ANXA3, USP24, NNAT, TFPI, ILK, LIMD1, NRK, BHMT, SLC22A5, MFSD12, CSRP1, LRRC8D, USP2, SYAP1, ITGB1, CDX2, RBMS2, SERPINB9, MPZL1, NUDT18,
FOS, SEMA4C, NAGK, CTDSPL, CLDN7, GHR, PIK3CB, PXDN, GADD45G, INPP5A, CDC42EP1, FHL1, BAG3, TAF7L, SENP5, VAMP8, LGALS8, ZBTB44, NUAK1, PLPP5, C5orf15, HTATIP2, AGGF1, HP1BP3, ACTC1,
PHLDA2, CDC50B, DUSP16, TRIM68, PHC2, APBB2, CPM, HIC2, SLC25A24, CAPG, TBC1D8, SPTBN1, CDCP1, MYO5B, LYPLA2, PALM2AKAP2, ABHD5, MFN2, CD9, MORC4, CEP170B, LLGL2, RNF14, FGFR1, CLN3,
MBNL3, ZFPM1, RASSF8, TMEM33, TRIP11, SLC25A20, ARL2BP, HOXA1, IRF6, GYS1, B4GALT5, TOR4A, FYRD1, PXMP2, EGFR, WNT7B, RHOB, FHOD1, CMTM3, PERP, CRIP2, FOXJ3, TNFAIP1, TNFRSF12A, TMEM123,
RAB33B, LARGE2, HS6ST1, VPS37A, WWTR1, CNN2, RALB, ELMO3, LRRC8A, DENND5A, PLEKHH1, MLKL, SIRT7, MARCHF8, COXFA4L3, KMT5B, EFS, TACSTD2, SSBP3, MBD2, TCF12, TRPV2, TMCC3, ADGRL2, LRRC41,
GATA2, RIPK4, PIK3R3, WNT4, PRR5, SRI, SNX9, TCEAL9, STRA8, FGFBP1, NFKBIZ, CITED1, COMMD7, ANXA4, SCT, RHBDF1, FUT8, NCOA2, AMFR, RALGDS, FADS3, MYO1D, TOR1AIP1, CPTP, CSNK1D,
REEP5, SPAG9, PARP4, FBXL12, MYL4, ABHD3, IRX3, TSPAN9, ANKFY1, IFT43, GAS2L1, RNF38, PEG10, TANC2, RRAS, CFL2, KIF21A, GNG10, DLG3, ZBTB10, ZNF319, ASS1, PPARG, THBS1, HSPB8,
SERPINE1, WBP1L, ST14, NPTN, SPRYD3, PDLIM1, PDLIM7, SLC6A8, RBMS1, ESD, RAB5C, SFMBT2, RASSF3, CLDN4, TMEM127, PITHD1, PXDC1, ACTN1, MTCH1, SGIP1, HAND1, ATF3, ARPC5, PIP5K1A, TMCC1,
KCTD1, BMPR2
